Organism: Arabidopsis thaliana
Source: Gene Ontology annotations
Aspect: molecular function
Evidence codes: IBA biological aspect of ancestor; IEA electronic annotation

Genes annotated directly: enables, IBA (14):
- CYCD6;1 (Cyclin D6;1)
- CYCB1;5 (CYCLIN B1;5)
- CYCD5;1 (cyclin d5;1)
- CYCD1;1 (CYCLIN D1;1)
- CYCD3;3 (CYCLIN D3;3)
- SDS (Cyclin family protein)
- CYCJ18 (cyclin J18)
- AT1G20590 (cyclin)
- CYCD2;1 (Cyclin D2;1)
- CYCD3;2 (CYCLIN D3;2)
- CYCD4;1 (CYCLIN D4;1)
- CYCD4;2 (cyclin d4;2)
- CYCD3;1 (CYCLIN D3;1)
- CYCD7;1 (CYCLIN D7;1)

Genes annotated directly: enables, IEA; IBA (23):
- AT5G48630 (Cyclin family protein)
- AT5G48640 (Cyclin family protein)
- CYC1BAT (Cyclin family protein)
- CYC3B (mitotic-like cyclin 3B from Arabidopsi)
- CYCA1;1 (Cyclin A1;1)
- CYCA1;2 (CYCLIN A1;2)
- CYCA2;1 (cyclin a2;1)
- CYCA2;3 (CYCLIN A2;3)
- CYCA2;4 (Cyclin A2;4)
- CYCA3;1 (Cyclin A3;1)
- CYCA3;2 (cyclin-dependent protein kinase 3;2)
- CYCA3;3 (Cyclin A3;3)
- CYCA3;4 (CYCLIN A3;4)
- CYCB1;1 (CYCLIN B1;1)
- CYCB1;3 (CYCLIN B1;3)
- CYCB1;4 (Cyclin B1;4)
- CYCB2;1 (Cyclin B2;1)
- CYCB2;2 (Cyclin B2;2)
- CYCB2;3 (Cyclin B2;3)
- CYCB2;4 (CYCLIN B2;4)
- CYCB3;1 (cyclin b3;1)
- CYCH;1 (cyclin H;1)
- RCY1 (arginine-rich cyclin 1)

Genes annotated directly: enables, IEA (7):
AT5G45190, CKS1, CKS2, CYCT1;1, CYCT1;2, CYCT1;3, CYCT1;4

Further genes annotated to more specific terms (8):
- AT2G32710 (Cyclin-dependent kinase inhibitor family protein)
- ICK1 (Cyclin-dependent kinase inhibitor family protein)
- ICK3 (Cyclin-dependent kinase inhibitor family protein)
- ICK5 (Cyclin-dependent kinase inhibitor family protein)
- ICK6 (inhibitor/interactor with cyclin-dependent kinase)
- KRP2 (KIP-related protein 2)
- KRP6 (KIP-related protein 6)
- SIM (cyclin-dependent protein kinase inhibitor)

GO term: cyclin-dependent protein serine/threonine kinase regulator activity
Modulates the activity of a cyclin-dependent protein serine/threonine kinase, enzymes of the protein kinase family that are regulated through association with cyclins and other proteins.
Identifier: GO:0016538
Parent terms: is a cyclin-dependent protein kinase regulator activity
Child terms with annotated genes: cyclin-dependent protein serine/threonine kinase inhibitor activity (8); cyclin-dependent protein serine/threonine kinase activator activity (7)
